# Myoadenylate Deaminase Deficiency

Organism: Mus musculus
Source: PathWhiz, Enrichment Map gene sets
Note: members projected from human orthologs

Genes (37):
- Pde10a (phosphodiesterase 10A)
- Nt5c2 (5'-nucleotidase, cytosolic II)
- Dguok (deoxyguanosine kinase)
- Atad1 (ATPase family, AAA domain containing 1)
- Adsl (adenylosuccinate lyase)
- Gmpr (guanosine monophosphate reductase)
- Gmps (guanine monophosphate synthetase)
- Adcy2 (adenylate cyclase 2)
- Paics (phosphoribosylaminoimidazole carboxylase, phosphoribosylaminoribosylaminoimidazole, succinocarboxamide synthetase)
- Rrm1 (ribonucleotide reductase M1)
- Ppat (phosphoribosyl pyrophosphate amidotransferase)
- Pnp (purine-nucleoside phosphorylase)
- Gart (phosphoribosylglycinamide formyltransferase)
- Aprt (adenine phosphoribosyl transferase)
- Adss2 (adenylosuccinate synthase 2)
- Prps1l1 (phosphoribosyl pyrophosphate synthetase 1-like 1)
- Entpd5 (ectonucleoside triphosphate diphosphohydrolase 5)
- Itpa (inosine triphosphatase (nucleoside triphosphate pyrophosphatase))
- Impdh1 (inosine monophosphate dehydrogenase 1)
- Ampd1 (adenosine monophosphate deaminase 1)
- Nudt2 (nudix hydrolase 2)
- Gda (guanine deaminase)
- Nudt5 (nudix hydrolase 5)
- Ada (adenosine deaminase)
- Ak1 (adenylate kinase 1)
- Guk1 (guanylate kinase 1)
- Gucy1a2 (guanylate cyclase 1, soluble, alpha 2)
- Rrm2 (ribonucleotide reductase M2)
- Atic (5-aminoimidazole-4-carboxamide ribonucleotide formyltransferase/IMP cyclohydrolase)
- Pde4d (phosphodiesterase 4D, cAMP specific)
- Pfas (phosphoribosylformylglycinamidine synthase (FGAR amidotransferase))
- Hprt1 (hypoxanthine phosphoribosyltransferase 1)
- Entpd8 (ectonucleoside triphosphate diphosphohydrolase 8)
- Nme6 (NME/NM23 nucleoside diphosphate kinase 6)
- Xdh (xanthine dehydrogenase)
- Txn1 (thioredoxin 1)
- Gucy1b1 (guanylate cyclase 1, soluble, beta 1)

Identifier: PW000513
